Organism: Homo sapiens
Source: ChEA3 tissue library, innate immunity
Content: genes co-expressed with the factor in samples of this tissue

Co-expressed genes (300):
GOLGA8M, PDK1, HOXA10, HOXC10, HOXA13, HOXA11, HOXA9, RP11-578F21.10, RP11-555K2.2, GOLGA8N, HOXC5, GOLGA8R, AC055876.1, BOD1L2, GLO1, H3C3, CCDC136, AFF2, ADGRA2, MEIS1, CAB39L, BMI1, HOXC4, RP11-12A20.6, LYST,
GFI1, CLEC2A, PPARGC1A, H3C2, CTSG, ERLIN1, ANKRD28, RAB44, MYB, UROC1, MCIDAS, PDCD6IPP2, H2BC13, RP11-578F21.13, RP11-382B18.5, RNF220, HOXA3, CLEC2B, H2BC17, FDFT1, PDYN, CUL7, LMO1, H2AC13, UNC79,
OLA1, COX8C, PRTG, CLTCL1, NDUFB4P6, AC159540.14, CYP11B1, GOLGA8J, KRT18P60, RP11-162G10.1, KBTBD11, UHRF2P1, PHF3, ANKRD36C, PAQR6, STXBP5L, KLC4, NKTR, H3C10, ZNF318, RP11-815J4.6, HERC2P9, AZU1, ANKRD27, MKRN5P,
CTD-2566J3.2, MYCBP2, H2AC11, VCX3A, MAP7D3, RFX7, ZC3H11A, PRB4, TMEM247, NXF3, HOXC6, H2BC7, TAF1, ANKRD36, RLIM, H3C15, H3C14, H2BC5, ZNHIT1P1, HERC2, ANKRD30BL, CCDC14, RP11-30B1.1, S100P, DKKL1,
STARD9, TLN2, MST1, H2BC11, SLC25A12, NRXN3, ARHGAP11A, ALX4, DENND3, VPS13A, ASS1, HPS4, HERC1, CCDC144A, SETDB2, STAR, RP11-578F21.6, RAB27B, RAB11FIP5, ZHX3, USP48, CDK6, MIB1, H3C7, ROCK2,
SOHLH2, GOLGA8Q, FBXO10, DYNC1I2, FAM27E3, CCDC15, RP11-134N8.2, UBR5, PTAR1, C3orf80, SATB2, LL0XNC01-73E8.1, TOMM20, RP3-431A14.4, MRPL42P6, OR52B4, PCM1, PHGDH, SLC15A2, SMAD3, ZNF638, DHCR7, MID1IP1, H4C11, RAB3GAP2,
STK35, AL590762.10, TCF12, NPTXR, ZC3H6, VCX, CCDC144BP, COPS2, MYSM1, MST1P2, ALDH18A1, PHACTR3, TSC22D3, ACKR5, H2AC17, SUGP2, IRF2BP2, STRCP1, TAX1BP1, RNF39, ESYT2, SLC26A9, ZNF275, CUL9, MYO9A,
SHPRH, ARIH1, ACP4, HOXA6, SCMH1, NBAS, SH3YL1, MTR, HERC2P2, RPL23AP17, PRB2, EEF2, MSRB3, FOXN4, EDEM3, H2AC21, RUSF1, SMAD4, TMEM163, TOP2B, HUWE1, ELOVL5, RBM33, ZMYM3, PDCD7,
CTD-2540L5.9, COMMD3, MSH5, SPAG6, RP11-152F13.13, ARID1B, L3MBTL1, PNISR, LARS1, GRIK3, TTBK2, USP49, CEP152, CREBZF, SNRK, SMC4, H2AC4, GALK2, KIF28P, SNRPGP14, PRRC2C, XAGE1A, UBN2, CEP57, APOLD1,
XK, DOCK6, ZBED6, CLASP1, ZMYM4, TMC3, RP11-534P19.1, ZBTB44, POU2F1, CHSY1, STAG2, FOXJ3, HLCS, PHF10, PPP3R1, RAB37, ZKSCAN1, GPSM2, COMMD3-BMI1, XPOT, YBX1, ZNF451, CACNA1E, OARD1, NSD2,
AGO3, SCD, GRIP1, TPR, AC104058.1, PPP1R12B, CCNG1, ZKSCAN8, CTB-52I2.4, RCOR3, BAHCC1, WDR27, TBL1XR1, SQLE, TUBE1, ARHGAP19, H2BC4, SETD5, ZNF445, BARX1, TASOR, USP34, PHF14, SETD2, RBM26,
NXPE3, RFC1, KIZ, PDS5A, ARFGEF1, PRKDC, IREB2, RP11-632K20.7, LTBP4, KCNN2, RP11-75A9.3, CFAP36, LINC03040, ZNF33BP1, VPS13C, GAN, ARHGAP32, LRRC58, SRRM1, KDM4A, UBR2, SPIN4, SEZ6L2, PPFIA3, URI1

Transcription factor: IRX3 (iroquois homeobox 3)
